# TMEM81

Organism: Homo sapiens
Source: miEAA, miRTarBase mature

microRNAs (44):
- hsa-miR-335-3p
- hsa-miR-624-3p
- hsa-miR-1324
- hsa-miR-8069
- hsa-miR-6763-5p
- hsa-miR-6825-5p
- hsa-miR-5590-5p
- hsa-miR-6854-5p
- hsa-miR-6727-3p
- hsa-miR-3974
- hsa-miR-3691-3p
- hsa-miR-3689d
- hsa-miR-3692-3p
- hsa-miR-6752-3p
- hsa-miR-6134
- hsa-miR-218-1-3p
- hsa-miR-6793-3p
- hsa-miR-1343-5p
- hsa-miR-6817-5p
- hsa-miR-6783-5p
- hsa-miR-6851-5p
- hsa-miR-6810-3p
- hsa-miR-92a-2-5p
- hsa-miR-6801-3p
- hsa-miR-3612
- hsa-miR-4769-3p
- hsa-miR-650
- hsa-miR-548b-3p
- hsa-miR-4330
- hsa-miR-4722-3p
- hsa-miR-1285-5p
- hsa-miR-4694-3p
- hsa-miR-4457
- hsa-miR-7-5p
- hsa-miR-3150a-3p
- hsa-miR-513b-5p
- hsa-miR-5197-3p
- hsa-miR-125b-2-3p
- hsa-miR-3175
- hsa-miR-4802-5p
- hsa-miR-939-5p
- hsa-miR-491-5p
- hsa-miR-218-2-3p
- hsa-miR-5093
